ZBTB16 (zinc finger and BTB domain containing 16)
Homo sapiens, ChEA3 tissue library, fibroblast

Content: genes co-expressed with the factor in samples of this tissue

Co-expressed genes (299):
C7, FKBP5, FMO2, MAOA, SERPINA3, TMEM132C, C6, PLCXD3, CHST1, GGT5, ALDH1L1, TMEM229A, SPARCL1, UNC5C, SRPX, SPRY1, MGP, TBX20, PER1, CD8B2, SPIC, AQP5, CCL19, FCAMR, ABCA6,
LAMA2, ANGPT2, CEBPD, PPP1R1B, ACSM5, C1QTNF1, IGHD, ABCA9, TRAJ9, SELP, SGO1P1, CYCSP41, PPBPP1, APOE, HLA-DQB3, TRAJ20, TRBV11-1, ADAMDEC1, ABCA8, PAPLN, CTD-2396E7.7, RP11-790I12.3, NFIB, NPY2R, C3,
AC233755.1, RP5-866L20.2, THEM7P, IGHJ3, TMT1A, NEBL, LSP1, GGTLC4P, PTGDS, TRAJ35, RP11-415I12.2, C4B_2, RPL23AP54, SIX2, FAIM2, GP1BA, CIDEC, RBMY2NP, ALOX15B, RBP5, ADAMTSL2, NPR1, CTB-55P19.1, XPNPEP2, FOXO1,
RP11-358D17.1, PDE1A, EBF2, MMP7, TLE2, CADM3, IFNA10, CD163, MRGPRX1, CHI3L1, ECEL1P3, CYP4X1, NID1, RP11-107E21.1, RERG, IRF8, IGLV7-35, ARHGAP6, COXFA4L2, TSC22D3, ACSS1, CPM, KIR3DL2, PNRC1, CYSLTR2,
CTD-2008O4.1, ENTPD1, PLXDC1, CNR1, CLMN, IGHV4-59, HTR4, CDH23, SPON1, KLF9, TRBV18, PDE10A, CD74, FOS, CADPS2, ACSL1, CX3CL1, MNDA, CFH, IYD, RBMY2OP, AHR, TIMP4, GADL1, F5,
OR10H1, TTLL5, GPIHBP1, HSD11B1, SH3D19, NKD2, IGKV2-30, IGHV4-28, RP11-484L7.2, COL6A5, SERPINF1, FOXO3, IL33R, PROS1, RP1-27C22.1, TRIM77BP, ADGRE2, GJA4, AC010740.1, EPS8, CTD-2509G16.3, ZNF471, EYS, ROR2, AKR1B15,
RP11-536C10.3, RP11-43P8.2, UNC80, LST1, SLC44A1, AC008072.1, FAM163B, CFAP107, GPRASP3P1, SLC14A2, EPB41L4A, SLFN12L, NOTCH4, COLEC11, CR1, AC007115.3, C4BPB, RP11-153M7.3, PLIN1, KRT71, GXYLT1P2, SIDT1, GYG2P1, NFIA, CFAP91,
SPTLC3, AP002962.1, REXO1L1P, FAM47E, RP11-718M20.5, C2, SLC30A7, CFAP97D1, RP11-382D8.5, CDH19, ZNF527, SSPOP, PTPN7, MRPS35P2, ASPA, ITGA10, CR2, HLA-V, ZDHHC15, PLXNA4, LINC02898, MZB1, COL4A4, NYAP2, SUSD2,
CTSH, TCAF2, HTN1, CHI3L2, LGI2, TIPE3, ADAMTS15, NPTX2, MROH2B, GPR158, IL16, CFAP69, LANCL3, TRAPPC3L, EPPIN, RGMA, ARHGAP15, RP11-307A17.2, PLCL1, DMD, PRLHR, HTRA4, AOX1, UGT2A1, LPAL2,
GIMAP5, CH507-154B10.3, ST18, ACE, NLRP12, ABCC13, TAS2R4, RNF144A, DPYSL2, RASSF6, LOC100421166, BMP8B, MAST4, CYP46A1, C4A, CEACAM22P, RP11-87O11.1, ELMO1, LETM1, ATP10B, GPATCH2, CARD8, IGKV2-24, SLC22A25, CPXM1,
RP5-1000K24.2, CMTM8, TMC2, SLCO2B1, TKTL2, LY6H, ZNF70P1, IKZF3, SLC6A4, VPREB1, FCRL5, TLR7, CTCFL, GXYLT2, SPATA6L, OR4A14P, OR2I1, RP11-402K9.1, PCDHA4, FAF2P1, MELTF, MTND4P23, PRSS40A, CIROZ, ONECUT3,
TSPAN7, ESR2, SLC6A5, CCDC8, TNRC6B, FAM153B, GGT6, ADGRE4P, TLX1, TCAM1P, IL1R1, CLEC4M, COL28A1, RP11-686D22.2, PDE6A, ANKRD45, CDH5, PNMA2, TTC39C, SERPINA10, TAF1L, FGD5, AC156455.2, ETNK1
